Organism: Rattus norvegicus
Source: Gene Ontology annotations
Aspect: biological process
Evidence codes: IEA electronic annotation; ISO sequence orthology; ISS sequence or structural similarity

Genes annotated directly (3):
- Pxylp1 (2-phosphoxylose phosphatase 1): involved in, ISS; IEA; ISO
- Ctnnb1 (catenin beta 1): involved in, ISS; ISO
- Tcf7l2 (transcription factor 7 like 2): involved in, IEA; ISO

GO term: positive regulation of heparan sulfate proteoglycan biosynthetic process
Any process that increases the rate, frequency or extent of heparan sulfate proteoglycan biosynthesis. Heparan sulfate proteoglycan biosynthetic processes are the chemical reactions and pathways resulting in the formation of the heparan sulfate proteoglycan, which consists of a core protein linked to a heparan sulfate glycosaminoglycan. The heparan sulfate chain is composed of the repeating disaccharide unit beta-(1,4)-N-acetyl-D-glucosamine-alpha-(1,4)-hexuronic acid.
Identifier: GO:0010909
Parent terms: is a regulation of heparan sulfate proteoglycan biosynthetic process; is a positive regulation of proteoglycan biosynthetic process; is a positive regulation of protein O-linked glycosylation
Regulates: positively regulates heparan sulfate proteoglycan biosynthetic process
